Organism: Homo sapiens
Source: Probes & Drugs

Targets (5):
- MURB: covalent
- CAVIN4 (caveolae associated protein 4): covalent
- MURD: covalent
- MURE: covalent
- MCL1 (MCL1 apoptosis regulator, BCL2 family member): cellular pActivity 4.92

Compound: N-Benzylcyanoacetamide
